# NME4

Organism: Homo sapiens
Source: miEAA, miRTarBase mature

microRNAs (9):
- hsa-miR-124-3p
- hsa-miR-378a-3p
- hsa-miR-484
- hsa-let-7a-5p
- hsa-miR-769-3p
- hsa-let-7e-5p
- hsa-miR-193b-3p
- hsa-let-7b-5p
- hsa-let-7c-5p
